TarBasePathway Homo sapiens WP1992
Homo sapiens, Enrichr library WikiPathways 2016

Set type: genes taking part in a curated pathway
Resource: http://www.wikipathways.org/index.php/Download_Pathways

Genes (18):
TMSB4X, ERG, HDAC4, PTBP2, HCN4, IGF1, SRF, MIR1-1, MIR133A2, LOC102723475, HCN2, KCNJ2, KCNQ1, GJA1, MIR133B, HAND2, MIR133A1, KCNE1
